Disease: Brain Ischemia
Species: Homo sapiens
Database: DisGeNET, all sources
UMLS: C0007786
Class: Disease or Syndrome

Score 0.3 or more (60):
MMP9 CAT HIF1A IL17A IL18 CXCL10 CCL2 PTGS2 TNFRSF1A CASP3 SOD1 BDNF F2 IL1B F5 IL1RN IL6 MPO MTHFR PLAT MAPK1 STAT3 TNF TP53 UCP2
ASIC1 ADD3 PARP1 ALB CASP9 CEBPB CHRM1 CCR4 ACE EGR1 GPX1 ICAM1 IL1A IL10RB IL12RB1 JUN NFKB1 NFKBIA NOS2 PLAU MAPK3 MAP2K1 RB1 RELA CCL3
CCL4 CCL11 SELE SOD2 TNFRSF1B DYNLL1 IL17RA BBC3 CYCS DIABLO

Score 0.1 to 0.3 (117):
MAPT, AGER, IGF1, AIF1, GJA1, S100B, SLC8A1, ALOX5, ANGPT2, BCL2, C3, CDK5, CLU, CCR5, CREB1, ESR2, KCNK2, NOS1, SLC11A2, SERPINE1, PRKCA, CXCL12, SLC6A1, SLC8A2, SLC8A3,
TTR, BECN1, KCNK10, AKT1, ALOX15, ANXA1, APAF1, APEX1, AQP8, FAS, FASLG, AQP3, AQP4, AQP5, BAD, BCL2L1, BMP6, CAST, CASP6, CAV1, CTSC, CP, CRH, CSF2RB, CSPG4,
CTSB, CTSL, DBH, DDIT3, DPYSL2, DRD2, DUSP6, EDN1, ENDOG, SLC29A1, EPOR, F2R, PTK2B, FGA, FGF1, GC, GFRA1, GLUD1, NR3C1, HMOX1, HSPA8, HSPA9, IL6ST, IRAK1, KDR,
LGALS3, LIF, MAP2, MDH2, MMP2, MMP13, MMP14, MSI1, NAIP, NOS3, NRF1, OPRM1, PAK1, PCNA, PLA2G4A, PRKACA, PRKACB, PRKCD, MAPK8, PTGIS, RET, SCN5A, CCL20, SRC, TEK,
TGFB1, TH, TJP1, VIP, YWHAB, BTG2, AKAP1, LONP1, ADAMTS1, AKAP12, CITED2, NES, NPTXR, PPP1R15A, GAL, IRAK4, CASP12

Score below 0.1, mostly text-mined (181):
EPO GFAP TXN TRPM7 HMGB1 EIF3E VEGFA INTS6 TSPAN33 ABCA1 AGTR1 APP CIRBP MAPK14 FOXO1 NRG1 TLX2 MAP3K11 SERPINF1 TLR4 VDAC1 HDAC9 FAIM2 TRPV4 C20orf181
ABCA4 ACTB APOE ATM BNIP3 SERPING1 C3AR1 C5 VPS51 CALM2 CD40 CD40LG CNR1 CRK CSF1R CSF2 CSF3 CTLA4 CX3CR1 CYP19A1 DCX DLG4 DMRT1 EMD ENO2
EPAS1 ERBB4 FCN1 FGF2 MTOR G6PD GABPB1 GCY GLP1R GP1BA CXCR3 GRIK2 GRIN2A GRINA GRM2 GSK3B HDLBP HGF HMOX2 HSPA1A HSPA1B HSP90AA1 IFNG RBPJ IL15
KNG1 LAMC2 LGALS1 MAS1 MBL2 MDK KITLG KMT2A NPPB NUCB2 P4HB PAEP SERPINB2 PIK3CA PIK3CB PIK3CD PIK3CG PLG SERPINF2 PMM1 PMM2 PPARA PPARD PRKCB PRNP
PTPN1 RAC2 RBM3 REST SGK1 SLC1A2 SLC6A11 SLC6A13 SPP1 STAT5A STC1 TF TLR2 CLDN5 GET1 AIMP2 PPM1D MBTPS1 TNFSF10 PROZ APLN HAP1 AIFM1 SLC33A1 GRAP2
NTN1 PRDX6 MFN2 DNM1L HUWE1 NAMPT STUB1 SIGMAR1 TIMM17A TOMM40 GPNMB AHSA1 TNFSF13B RIPK3 DKK1 GGA3 MPRIP PHLPP1 LEMD3 SLC24A2 RNF19A CHMP2B POLDIP2 NDUFA13 EGLN1
RCBTB1 RETN SLC24A3 NLN CXCL16 FSD1 EHMT1 ZC3H12A SESN2 FSD1L HVCN1 PRRT2 TNFRSF13C TRIM69 TICAM1 PGP STPG4 CELIAC2 GOLGA6A MALAT1 MIR103A1 MIR126 MIR137 MIR140 MIR223
MIR29A MIR29B1 MIR29B2 CDNF OCLN PGR-AS1
